GO term: cell body membrane
Species: Caenorhabditis elegans
Database: Gene Ontology annotations
Description: The plasma membrane of a cell that bears surface projections such as axons, dendrites, cilia, or flagella, excluding the plasma membrane on cell projections.
Identifier: GO:0044298
Synonyms: cell soma membrane
Parent terms: is a cellular anatomical structure; part of plasma membrane; part of cell body
Child terms with annotated genes: neuronal cell body membrane (14)
Aspect: cellular component
Evidence codes: IDA direct assay

Genes annotated directly (3):
- vha-5 (V-type proton ATPase 116 kDa subunit a 2): located in, IDA PMID:11441002
- snf-10 (Transporter): located in, IDA (part of sperm) PMID:24929237
- mec-10 (Degenerin mec-10): located in, IDA PMID:24567339

Further genes annotated to more specific terms (14):
inx-19, casy-1, seb-3, shw-3, dat-1, mps-1, mig-10, dmsr-1, sup-1, shw-1, cam-1, fer-1, lag-2, egl-36
